Organism: Xenopus tropicalis
Source: Gene Ontology annotations
Aspect: biological process
Evidence codes: IBA biological aspect of ancestor; IEA electronic annotation

Genes annotated directly (4):
- dcaf5 (DDB1 and CUL4 associated factor 5): involved in, IBA
- erlin1 (ER lipid raft associated 1): acts upstream of or within, IEA
- erlin2 (ER lipid raft associated 2): acts upstream of or within, IEA
- wdtc1 (WD and tetratricopeptide repeats 1): involved in, IBA

GO term: negative regulation of fatty acid biosynthetic process
Any process that stops, prevents, or reduces the frequency, rate or extent of the chemical reactions and pathways resulting in the formation of fatty acids.
Identifier: GO:0045717
Synonyms: down regulation of fatty acid biosynthetic process; down-regulation of fatty acid biosynthetic process; downregulation of fatty acid biosynthetic process; negative regulation of fatty acid anabolism; negative regulation of fatty acid biosynthesis; negative regulation of fatty acid formation
Parent terms: is a regulation of fatty acid biosynthetic process; is a negative regulation of fatty acid metabolic process; is a negative regulation of lipid biosynthetic process
Regulates: negatively regulates fatty acid biosynthetic process
